Organism: Rattus norvegicus
Source: Alliance of Genome Resources disease annotations
Evidence codes: IEA electronic annotation

Associated genes (7):
- RT1-Db2 (RT1 class II, locus Db2): implicated via orthology, IEA based on HLA-DRB1 (Hsa)
- RT1-B (RT1 class II, locus B): implicated via orthology, IEA based on HLA-DQB1 (Hsa)
- RT1-Ba (RT1 class II, locus Ba): implicated via orthology, IEA based on HLA-DQA1 (Hsa)
- RT1-Db1 (RT1 class II, locus Db1): implicated via orthology, IEA based on HLA-DRB1 (Hsa)
- Icam1 (intercellular adhesion molecule 1): marker via orthology, IEA based on ICAM1 (Hsa)
- Gc (vitamin D binding protein): implicated via orthology, IEA based on GC (Hsa)
- RT1-Bb (RT1 class II, locus Bb): implicated via orthology, IEA based on HLA-DQB1 (Hsa)

Further genes annotated to more specific terms (27):
Col1a1 Lef1 Mir155 Bax Zeb2 Cd209e Cd209al3 Snai1 Mmp9 Il10 Twist1 Cd209c Zeb1 Cd209d Cd36 Vcam1 Cd209el1 Col3a1 Acta2 Inhba Igf1 Gapdh Socs1 Cd209al1 Gsn
Cd209a Sele

Disease: rheumatic fever
A connective tissue disease that develops from an antecedent Group A Streptococcal pharyngeal infection and has symptom carditis, has symptom polyarthritis, has symptom chorea, has symptom erythema marginatum, has symptom subcutaneous nodules, has symptom arthralgia, has symptom prolonged PR interval, and/or has symptom fever.
Identifier: DOID:1586
Synonyms: Acute Articular Rheumatism; Acute Articular Rheumatisms; Acute Rheumatic Arthritides; Acute Rheumatic Arthritis; Acute Rheumatic Fever; Acute Rheumatic Fevers
Parent terms: is a rheumatic disease; is a arthritis; is a Streptococcal Infections
Child terms with annotated genes: rheumatic heart disease (33)
